# dorsal double row

Organism: Drosophila melanogaster
Source: FlyBase phenotype annotations (phenotypic class, or the anatomical structure affected)

Genes whose perturbation gives this phenotype (2):
- Psc (Posterior sex combs): Psc<hs.PS> PMID:8313990
- Su(z)2 (Suppressor of zeste 2): Su(z)2<hs.PS> PMID:8313990
